Elmo1
Mus musculus, miEAA, miRTarBase mature

microRNAs (2):
mmu-miR-7b-5p, mmu-miR-149-5p
